Organism: Sus scrofa
Source: Gene Ontology annotations
Aspect: biological process
Evidence codes: ISS sequence or structural similarity

Genes annotated directly (1):
- F2R (coagulation factor II thrombin receptor): involved in, ISS

GO term: establishment of synaptic specificity at neuromuscular junction
The biological process in which a synapse between a motor neuron and a muscle is initially formed.
Identifier: GO:0007529
Parent terms: is a synapse organization; part of neuromuscular junction development
